negative regulation of bicellular tight junction assembly
Rattus norvegicus, Gene Ontology annotations

Any process that stops, prevents or reduces the frequency, rate or extent of tight junction assembly.

Identifier: GO:1903347
Synonyms: down regulation of tight junction assembly; down regulation of tight junction formation; down-regulation of tight junction assembly; down-regulation of tight junction formation; downregulation of tight junction assembly; downregulation of tight junction formation
Parent terms: is a negative regulation of cell junction assembly; is a regulation of bicellular tight junction assembly
Regulates: negatively regulates bicellular tight junction assembly
Aspect: biological process
Evidence codes: IDA direct assay; IEA electronic annotation; ISO sequence orthology

Genes annotated directly (3):
- Mir105 (microRNA 105): acts upstream of, ISO
- Rps6 (ribosomal protein S6): involved in, IDA PMID:25217631
- Tnf (tumor necrosis factor): involved in, IEA; ISO

Genes annotated directly: involved in, ISO (4):
- Rock1 (Rho-associated coiled-coil containing protein kinase 1)
- Ikbkb (inhibitor of nuclear factor kappa B kinase subunit beta)
- Mir142 (microRNA 142)
- Rock2 (Rho-associated coiled-coil containing protein kinase 2)
